# uridine catabolic process

Organism: Saccharomyces cerevisiae S288C
Source: Gene Ontology annotations
Aspect: biological process
Evidence codes: IBA biological aspect of ancestor; IMP mutant phenotype

The chemical reactions and pathways resulting in the breakdown of uridine, uracil riboside, a ribonucleoside very widely distributed but occurring almost entirely as phosphoric esters in ribonucleotides and ribonucleic acids.

Genes annotated directly (1):
- URH1 (trifunctional uridine nucleosidase/nicotinamide riboside hydrolase/nicotinic acid riboside hydrolase): involved in, IMP PMID:23670538; IBA

Identifier: GO:0006218
Synonyms: uridine breakdown; uridine catabolism; uridine degradation
Parent terms: is a uridine metabolic process; is a pyrimidine ribonucleoside catabolic process
